# pore-forming activity

Organism: Canis lupus familiaris
Source: Gene Ontology annotations
Aspect: molecular function
Evidence codes: IEA electronic annotation

An activity in which a protein is inserted into the membrane of another cell where it forms transmembrane pores. Pores disrupts the integrity of the cell membrane, resulting in deregulated ion homeostasis, cellular dysfunction, and can result in cell death.

Genes annotated directly (2):
- PRF1 (perforin 1): enables, IEA
- MMD (monocyte to macrophage differentiation associated): enables, IEA

Identifier: GO:0140911
Synonyms: pore forming activity
Parent terms: is a molecular_function
